Organism: Homo sapiens
Source: Harmonizome dataset GO Biological Process Annotations 2015
Set type: biological process

Genes (36):
- CTSG (cathepsin G)
- HTN1 (histatin 1)
- NLRP10 (NLR family pyrin domain containing 10)
- GNLY (granulysin)
- DEFA6 (defensin alpha 6)
- TLR4 (toll like receptor 4)
- DEFA4 (defensin alpha 4)
- CARD9 (caspase recruitment domain family member 9)
- MPO (myeloperoxidase)
- LTF (lactotransferrin)
- S100A8 (S100 calcium binding protein A8)
- MALT1 (MALT1 paracaspase)
- ATG5 (autophagy related 5)
- CHIA (chitinase acidic)
- HRG (histidine rich glycoprotein)
- CD86 (CD86 molecule)
- S100A9 (S100 calcium binding protein A9)
- IL36RN (interleukin 36 receptor antagonist)
- BCL10 (BCL10 immune signaling adaptor)
- IL25 (interleukin 25)
- TGFB1 (transforming growth factor beta 1)
- NCF1 (neutrophil cytosolic factor 1)
- HAMP (hepcidin antimicrobial peptide)
- GPR15LG (G protein-coupled receptor 15 ligand)
- SPON2 (spondin 2)
- JAGN1 (jagunal vesicle mediated transporter 1)
- DEFA5 (defensin alpha 5)
- ELANE (elastase, neutrophil expressed)
- S100A12 (S100 calcium binding protein A12)
- DEFA3 (defensin alpha 3)
- CLEC6A (C-type lectin domain containing 6A)
- DCD (dermcidin)
- HTN3 (histatin 3)
- COTL1 (coactosin like F-actin binding protein 1)
- PTX3 (pentraxin 3)
- BAK1 (BCL2 antagonist/killer 1)

Gene set: response to fungus
Any process that results in a change in state or activity of a cell or an organism (in terms of movement, secretion, enzyme production, gene expression, etc.) as a result of a stimulus from a fungus. (Gene Ontology, GO_0009620)
Link: http://amigo.geneontology.org/amigo/term/GO:0009620
